Transcription factor: ZNF136 (zinc finger protein 136)
Species: Homo sapiens
Database: ChEA3 tissue library, circulatory
Content: genes co-expressed with the factor in samples of this tissue

Co-expressed genes (300):
AC093642.5 ELF2 EPC1 CREBRF ZNF141 RALGAPA1 TUT4 ZNF791 ANKRD12 AK9 ZNF519 YAF2 TEX9 GPR82 PLGLB1 CCDC7 ARHGAP15 RBM39 ZFP14 TRAPPC6B XRN1 CEP350 ZNF506 CCDC66 SETDB2
SLC28A2 ZNF283 BRD10 CLK4 CRBN MYO1F BCLAF3 KRIT1 ZFYVE16 CLEC4E ZNF644 RORA ZNF44 LY9 LYST ITGAM MTO1 DDX50P1 REL AKAP9 FGFR1OP2 GCC2 ERBIN HELB SETD2
SCIMP CYLD ZNF37BP WHAMMP3 DENND1B ZNF736 CAPN7 ZNF347 GABPB2 KMT2E LILRB3 SGK3 NWD1 BDP1 SNX13 SCAPER RBAK ANKRD44 LILRB4 SIDT1 GOLGA2P5 SECISBP2 TRIM52 KDM7A DELEC1
CCDC186 FPR3 ZNF441 RP11-33B1.1 SPEF2 ZNF611 RP11-153M7.3 POLK AHI1 ATAD2B SCAF11 HLA-L KMT2C ZNF555 CDKL5 GPATCH2L USP15 ZNF675 RASEF PRDM5 AGO3 ZBTB44 GPBP1 CSPP1 SLFN12L
KIAA2012 PPP2R2B KLF8 SPINK9 ZNF708 TVP23C PUS7L CENPC DENND4A POLR1HASP CEP162 ARID2 SFMBT2 EPC2 ANKRD10 CD84 AC004813.1 TERF1 GOLGB1 ANKAR ACADSB HMBOX1 ZFP82 CEP135 ANKRD36
MAGI2 LRRC37B C21orf91 STK3 ACAP1 DOK6 SYNE2 CYB5R4 ODF2L SULT1C2 NIPBL ZNF83 PLXNC1 ZNF615 OR7D2 ZNF439 ARID4A SPN EFCAB13 BRAF AC159540.14 ZNF33A ADGRE2 FAM47E IKZF3
ZNF280D ZNF264 REXO1L1P BPTF AFTPH CEP85L C4orf36 ACSM2B ADGRG2 ERO1B KRABD5 SHPRH AC009060.1 DNAJB14 RSBN1L NPIPB4 ATF7IP RP11-274B21.1 HELZ ZNF440 N4BP2 TC2N RNPC3 KANSL1L ZEB2
CCNT2 RSBN1 ATRX DDHD1 CCDC30 C2orf92 ZNF417 ZDHHC17 ZNF292 REV3L ALG11 SOD2 MOB3B CD53 MAF USP33 CYP7B1 KYNU KCTD18 C6orf163 XIAP BLOC1S6 FBXO25 OLA1P3 CCDC122
APOL4 CPN2 ZNF654 RCSD1 FBXL4 ZNF37A PHIP ARHGEF6 BAZ2B ALG13 NPAT ZBTB10 ZNF638 SH3YL1 ZNF233 SREK1 OGA PUS10 MBD5 NSD3 ATP6AP1L HTN1 MAP3K2 SCLT1 CCDC90B
USP45 HTRA4 ZNF546 ATXN7 ARID4B GUSBP3 HECTD2 KLRD1 RPAP2 BCL2 KIN KCNA3 SLC68A2P PPP1R12A ZNF655 TBC1D8B ZBTB25 PWWP2A ZNF90P1 AC073333.1 GNRHR2 CYP46A1 ZNF518A BOD1L1 RP11-551L14.4
SIGLEC15 ZBTB37 VPS36 PGM5P2 ZNF383 PAPOLG LASP1NB C8orf34 AC024560.3 RERG CHD2 FAM76B PNISR VSIG4 TMEM161B ZNF529 ZNF197 SMCHD1 TET2 N4BP2L2 ITGAL CYSLTR1 DOCK2 AL136097.1 SPOPL
ZNF480 ZNF554 ANKRD36BP2 TTC34 LRRC37BP1 CRLF3 UBE2Q2P2 MS4A7 ZNF800 SSBP2 ZNF471 SIGLEC10 ZNF585A GALR1 CCR1 ASAH1 TMEM220 ZNF331 JMJD1C ROCK1 RP11-1023L17.1 ZNF429 SIAH1 PTGR2 MNDA
